Organism: Macaca mulatta
Source: Gene Ontology annotations
Aspect: biological process
Evidence codes: IBA biological aspect of ancestor; IEA electronic annotation

Genes annotated directly (7):
- KIF18A (kinesin family member 18A): involved in, IBA; IEA
- KIF18B (kinesin family member 18B): involved in, IBA; IEA
- KIF24 (kinesin family member 24): involved in, IEA; IBA
- KIF2A (kinesin family member 2A): involved in, IEA
- KIF2B (kinesin family member 2B): involved in, IEA
- KIF2C (kinesin family member 2C): involved in, IEA
- NCKAP5L (NCK associated protein 5 like): involved in, IBA; IEA

Genes annotated directly: involved in, IBA (7):
KATNB1, NCKAP5, STMN1, STMN2, STMN3, STMN4, STMND1

Further genes annotated to more specific terms (2):
CCSAP, KIF19

GO term: microtubule depolymerization
The removal of tubulin heterodimers from one or both ends of a microtubule.
Identifier: GO:0007019
Synonyms: microtubule disassembly; microtubule shortening
Parent terms: is a microtubule polymerization or depolymerization; is a protein depolymerization; is a supramolecular fiber organization
Child terms with annotated genes: cytoplasmic microtubule depolymerization (1); plus-end specific microtubule depolymerization (1); mitotic spindle microtubule depolymerization (1)
